# DDX23

Organism: Homo sapiens
Source: miEAA, miRTarBase mature

microRNAs (8):
hsa-miR-106b-5p, hsa-miR-1229-3p, hsa-miR-149-5p, hsa-miR-25-3p, hsa-miR-361-5p, hsa-miR-615-3p, hsa-miR-744-5p, hsa-miR-92a-3p
